# Transport of Mature Transcript to Cytoplasm

Organism: Homo sapiens
Source: Harmonizome dataset Reactome Pathways 2024
Set type: pathway
Association: protein-pathway associations from curated pathways
Measurement: association by literature curation

Genes (83):
- AAAS (aladin WD repeat nucleoporin)
- ALYREF (Aly/REF export factor)
- CASC3 (CASC3 exon junction complex subunit)
- CDC40 (cell division cycle 40)
- CHTOP (chromatin target of PRMT1)
- CPSF1 (cleavage and polyadenylation specific factor 1)
- CPSF2 (cleavage and polyadenylation specific factor 2)
- CPSF3 (cleavage and polyadenylation specific factor 3)
- CPSF4 (cleavage and polyadenylation specific factor 4)
- DDX39A (DExD-box helicase 39A)
- DDX39B (DExD-box helicase 39B)
- DHX38 (DEAH-box helicase 38)
- EIF4A3 (eukaryotic translation initiation factor 4A3)
- EIF4E (eukaryotic translation initiation factor 4E)
- FIP1L1 (factor interacting with PAPOLA and CPSF1)
- FYTTD1 (forty-two-three domain containing 1)
- GLE1 (GLE1 RNA export mediator)
- LUZP4 (leucine zipper protein 4)
- MAGOH (mago homolog, exon junction complex subunit)
- MAGOHB (mago homolog B, exon junction complex subunit)
- NCBP1 (nuclear cap binding protein subunit 1)
- NCBP2 (nuclear cap binding protein subunit 2)
- NDC1 (NDC1 transmembrane nucleoporin)
- NUP107 (nucleoporin 107)
- NUP133 (nucleoporin 133)
- NUP153 (nucleoporin 153)
- NUP155 (nucleoporin 155)
- NUP160 (nucleoporin 160)
- NUP188 (nucleoporin 188)
- NUP205 (nucleoporin 205)
- NUP210 (nucleoporin 210)
- NUP214 (nucleoporin 214)
- NUP35 (nucleoporin 35)
- NUP37 (nucleoporin 37)
- NUP42 (nucleoporin 42)
- NUP43 (nucleoporin 43)
- NUP50 (nucleoporin 50)
- NUP54 (nucleoporin 54)
- NUP58 (nucleoporin 58)
- NUP62 (nucleoporin 62)
- NUP85 (nucleoporin 85)
- NUP88 (nucleoporin 88)
- NUP93 (nucleoporin 93)
- NUP98 (nucleoporin 98 and 96 precursor)
- NXF1 (nuclear RNA export factor 1)
- NXF2 (nuclear RNA export factor 2)
- NXT1 (nuclear transport factor 2 like export factor 1)
- POLDIP3 (DNA polymerase delta interacting protein 3)
- POM121 (POM121 transmembrane nucleoporin)
- POM121C (POM121 transmembrane nucleoporin C)
- RAE1 (ribonucleic acid export 1)
- RANBP2 (RAN binding protein 2)
- RBM8A (RNA binding motif protein 8A)
- RNPS1 (RNA binding protein with serine rich domain 1)
- SARNP (SAP domain containing ribonucleoprotein)
- SEC13 (SEC13 homolog, nuclear pore and COPII component)
- SEH1L (SEH1 like nucleoporin)
- SLBP (stem-loop histone mRNA binding protein)
- SLU7 (spliceosome associated SLU7)
- SRRM1 (serine and arginine repetitive matrix 1)
- SRSF1 (serine and arginine rich splicing factor 1)
- SRSF11 (serine and arginine rich splicing factor 11)
- SRSF2 (serine and arginine rich splicing factor 2)
- SRSF3 (serine and arginine rich splicing factor 3)
- SRSF4 (serine and arginine rich splicing factor 4)
- SRSF5 (serine and arginine rich splicing factor 5)
- SRSF6 (serine and arginine rich splicing factor 6)
- SRSF7 (serine and arginine rich splicing factor 7)
- SRSF9 (serine and arginine rich splicing factor 9)
- SYMPK (symplekin scaffold protein)
- THOC1 (THO complex subunit 1)
- THOC2 (THO complex subunit 2)
- THOC3 (THO complex subunit 3)
- THOC5 (THO complex subunit 5)
- THOC6 (THO complex subunit 6)
- THOC7 (THO complex subunit 7)
- TPR (translocated promoter region, nuclear basket protein)
- U2AF1 (U2 small nuclear RNA auxiliary factor 1)
- U2AF1L4 (U2 small nuclear RNA auxiliary factor 1 like 4)
- U2AF2 (U2 small nuclear RNA auxiliary factor 2)
- UPF3B (UPF3B regulator of nonsense mediated mRNA decay)
- WDR33 (WD repeat domain 33)
- ZC3H11A (zinc finger CCCH-type containing 11A)

Link: https://reactome.org/PathwayBrowser/#/R-HSA-72202
